autosomal recessive chronic granulomatous disease 3
Rattus norvegicus, Rat Genome Database disease ontology annotations

A chronic granulomatous disease characterized by that autosomal recessive inheritance has material basis in mutation in the NCF4 gene on chromosome 22q12.

Identifier: DOID:0070194
Synonyms: autosomal recessive CGD, cytochrome B-positive, type III; autosomal recessive chronic granulomatous disease cytochrome b-positive type III; CDG3; CGD3; chronic granulomatous disease, due to NCF4 deficiency; GRANULOMATOUS DISEASE, CHRONIC, AUTOSOMAL RECESSIVE, CYTOCHROME B-POSITIVE, TYPE 3
Parent terms: is a autosomal recessive disease; is a chronic granulomatous disease
Evidence codes: ISO sequence orthology

Genes annotated directly (1):
- Ncf4 (neutrophil cytosolic factor 4): ISO from OMIM; ISO from ClinVar PMID:24033266
